Organism: Xenopus tropicalis
Source: Gene Ontology annotations
Aspect: biological process
Evidence codes: IBA biological aspect of ancestor

Genes annotated directly (3):
- LOC100488276 (inactive phospholipase C-like protein 2): involved in, IBA
- plcl1 (phospholipase C like 1 (inactive)): involved in, IBA
- plcl2 (phospholipase C like 2): involved in, IBA

Further genes annotated to more specific terms (1):
nalcn

GO term: regulation of synaptic transmission, GABAergic
Any process that modulates the frequency, rate or extent of GABAergic synaptic transmission, the process of communication from a neuron to another neuron across a synapse using the neurotransmitter gamma-aminobutyric acid (GABA).
Identifier: GO:0032228
Parent terms: is a modulation of chemical synaptic transmission
Regulates: regulates synaptic transmission, GABAergic
Child terms with annotated genes: positive regulation of synaptic transmission, GABAergic (1)
